# ZNF621 (zinc finger protein 621)

Organism: Homo sapiens
Source: ChEA3 tissue library, lung
Content: genes co-expressed with the factor in samples of this tissue

Co-expressed genes (300):
ZNF37BP, INTU, REV3L, NOPCHAP1, ZNF280D, SHPRH, SFT2D2, CLN5, SZT2, FRK, ADAM32, FAM241A, B4GALNT2, ODF2L, ERVW-1, ZNF562, PEAK1, NEDD4, ATP9B, FSIP2, AGO3, PPIP5K2, MIPOL1, ZSCAN30, KPNA5,
ACOT11, FAM228B, KIAA1328, CCDC144A, ABCC9, KCNB1, ZNF670-ZNF695, CCDC122, OPHN1, ZNF471, DDHD1, RPAP2, WDPCP, ZNF445, CFAP69, FTO, WTIP, SULT1B1, CCDC125, FBXO15, CCDC30, BLOC1S6, ADAMTSL3, TMEM45A, GK5,
SPTLC3, MTRFR, TMEM212, SPATA6L, ZC3H11D, ZBTB37, CFAP54, ZNF493, STK33, CYP46A1, TIGD1, NFX1, AL023806.1, CCDC144BP, TBC1D8B, FER, MYORG, ZNF519, ORC4, ZNF780A, C2CD3, MYLK3, PCDHA4, C4BPB, UNC80,
TTC34, SRD5A1, CECR7, APOL4, C15orf40, NXNL2, RP11-9J18.1, CYSLTR1, ASB3, CAPS2, CCDC169, MORC4, DNM1P51, LCLAT1, DNAJC10, NRDE2, ACSM2A, TBC1D32, SCD5, ZNF224, SCART1, GADL1, HTN1, HERC2P9, TMEM182,
POTEC, ALPK1, USP33, ATXN3, CYB5R5, CYB5R4, MAB21L3, PGM5P2, RASEF, L2HGDH, PUS7L, IGFL4, ASTN2, ASPA, RP11-536C10.3, PARP15, NIBAN3, MPV17L, STK3, GSTM2, SLC35E3, AP002962.1, SLC9A4, FGF13, CYP3A5,
RP11-47I22.4, SHC4, EPB41L4A, NEGR1, FAM47E, EYS, EFCAB3, TCTN1, TEX35, ATP10B, RPS6KA5, VPS13B, DPY19L2P2, RDH16, ALG11, NBPF9, LDHAL6CP, COL28A1, HELB, BBS5, METTL21A, KLF8, SMAD2, CACNB4, HTRA4,
RGMA, CSPG4P12, RP11-749H20.3, DYNAP, EPPIN, ABCA9, PLEKHA5, PGBD2, LINC02898, KCNC4, INO80C, SHISA9, ZNF480, ANKRD20A3P, GSG1, AC008072.1, SERPINA10, SLC22A25, EFCAB6, GLIPR1L2, TBCK, RP11-308D16.2, IRGQ, KATNAL2, ZNF667,
FBXL20, SLC60A2, TEX9, RP11-10O17.1, LRIG2, XKR9, RP11-153M7.3, ZNF124, UGGT2, PACRGL, GOLGA8J, RAD51D, RP11-307A17.2, CTD-2554C21.2, SKINT1L, RP1-76C18.1, ANGEL2, ZNF506, HERC2P5, FAM221A, HERC2P8, CHP2, C4orf36, AL136097.1, TECRL,
MBD5, RP11-484L7.2, UTS2B, UGT8, SLC38A9, MGAT4C, LARGE1, ANKRD20A8P, CES3, AKR1B15, REXO1L1P, ZNF37A, ZDHHC15, ZNF788P, ACADSB, PDE6A, CLASP2, MCF2L2, LRRTM4, CFLAR, ZNF793, RP11-192H23.4, CRYBB2P1, TTC7B, ZKSCAN3,
SPINK9, GNRHR2, MED9, RP11-526A4.1, MROH7, MAPKAPK5, ZNF891, HTN3, ZNF587, SLCO1A2, CT476828.20, TCAF2, DELEC1, FOXD4L5, STARD8, GYG2P1, CT476828.21, CT476828.5, CCDC90B, PDE12, ANKRD36BP2, NADSYN1, UBN2, GOLGA8R, HLA-DQA1,
ZNF264, SPP2, PATE4, TTL, SOD2, HLA-L, REDIC1, FAM227A, OR4A14P, NAV3, PDE4DIP, RP11-402K9.1, GTF2IP20, ANKLE1, AC009299.4, SCAND2P, RP11-74M13.4, SBF2, REL, ADH4, DUX4L19, KLHL33, USP6, GOLGA8N, KCNV1,
S100PBP, DMD, KCNE4, EFHC1, ACSF3, ATP6V0A2, TOGARAM2, XAF1, HYKK, GTF2IP13, PDZD9, ZNF429, GOLGA6L4, HEMK1, AAK1, KIR3DX1, FAM120C, AC073333.1, RP11-1023L17.2, GALR1, ERVFRD-1, RP5-1000K24.2, TPH2, TBC1D29P, SFXN2
